ZNF830 (Homo sapiens): relations recorded in curated interaction databases

ZNF830 interacts with APPL1 (IntAct/BioGRID) [PMID 28514442, 33961781]; AQR (IntAct/DIP/BioGRID) [PMID 22365833, 24981860, 25599396, 26627737]; ARPC2 (BioGRID) [PMID 35271311]; CBX3 (BioGRID) [PMID 34079125]; CDC5L (BioGRID) [PMID 29395067]; CDK8 (IntAct/BioGRID) [PMID 29568061]; CKAP4 (IntAct/BioGRID) [PMID 30021884]; CLK1 (BioGRID) [PMID 34133714]; CPSF6 (BioGRID) [PMID 35271311]; CTNNBL1 (BioGRID) [PMID 35271311]; DDA1 (BioGRID) [PMID 37689310]; DHX8 (BioGRID) [PMID 34079125]; FEM1A (BioGRID) [PMID 33961781]; FHIP1B (IntAct) [PMID 34882091]; FRA10AC1 (IntAct/BioGRID) [PMID 22365833]; H3C1 (IntAct/BioGRID) [PMID 29568061]; H3C10 (IntAct/BioGRID) [PMID 29568061]; H3C11 (IntAct/BioGRID) [PMID 29568061]; H3C12 (IntAct/BioGRID) [PMID 29568061]; H3C2 (IntAct/BioGRID) [PMID 29568061]; H3C3 (IntAct/BioGRID) [PMID 29568061]; H3C4 (IntAct/BioGRID) [PMID 29568061]; H3C6 (IntAct/BioGRID) [PMID 29568061]; H3C7 (IntAct/BioGRID) [PMID 29568061]; H3C8 (IntAct/BioGRID) [PMID 29568061].
ZNF830 interacts with IK (IntAct/BioGRID) [PMID 22365833]; ILF3 (IntAct/BioGRID) [PMID 22365833]; ISY1 (IntAct/DIP/BioGRID) [PMID 24981860, 25599396, 26627737, 33961781]; KIF14 (BioGRID) [PMID 31586073]; LARP4 (BioGRID) [PMID 34133714]; LMNA (IntAct/BioGRID) [PMID 29568061]; MYC (BioGRID) [PMID 35013218]; MYCN (BioGRID) [PMID 35013218]; NUP50 (BioGRID) [PMID 34079125]; PCBP1 (IntAct/BioGRID) [PMID 22365833]; PCM1 (BioGRID) [PMID 34133714]; PPIE (IntAct/DIP/BioGRID) [PMID 24981860, 25599396, 26186194, 26627737, 28514442, 33961781]; PPIL2 (IntAct/BioGRID) [PMID 22365833, 26627737, 28514442, 36092721]; PRPF19 (IntAct/BioGRID) [PMID 28514442, 29395067, 35271311]; PRPF8 (IntAct/BioGRID) [PMID 22365833]; RAB4A (IntAct/BioGRID) [PMID 21988832]; RET (BioGRID) [PMID 34133714]; SESTD1 (IntAct/BioGRID) [PMID 32296183]; SF3A1 (BioGRID) [PMID 26344197, 35271311]; SF3A2 (BioGRID) [PMID 26344197]; SF3A3 (BioGRID) [PMID 26344197]; SF3B2 (IntAct/BioGRID) [PMID 22365833]; SF3B3 (IntAct/DIP) [PMID 25599396]; SNRNP40 (BioGRID) [PMID 37689310]; SNRPA (BioGRID) [PMID 35271311].
ZNF830 interacts with SNRPB (BioGRID) [PMID 35271311]; SNRPE (IntAct/BioGRID) [PMID 28514442, 33961781]; SNW1 (IntAct/BioGRID) [PMID 22365833, 33961781]; SSRP1 (BioGRID) [PMID 35271311]; TERF2IP (BioGRID) [PMID 34079125]; THOC1 (BioGRID) [PMID 22939629]; THOC5 (IntAct/BioGRID) [PMID 22365833]; WIPF2 (BioGRID) [PMID 22939629]; XAB2 (IntAct/DIP/BioGRID) [PMID 24981860, 25599396, 26627737]; XRCC6 (BioGRID) [PMID 30585729]; YY1 (BioGRID) [PMID 22939629]; ZC3H18 (BioGRID) [PMID 29298432].
ZNF830 is in a complex with AQR (IntAct) [PMID 14681455, 25599396, 37165190, 37369199]; ISY1 (IntAct) [PMID 14681455, 25599396, 37165190, 37369199]; PPIE (IntAct) [PMID 14681455, 25599396, 37165190, 37369199]; XAB2 (IntAct) [PMID 14681455, 25599396, 37165190, 37369199].